GO term: cellular response to cold
Species: Bos taurus
Database: Gene Ontology annotations
Description: Any process that results in a change in state or activity of a cell (in terms of movement, secretion, enzyme production, gene expression, etc.) as a result of a cold stimulus, a temperature stimulus below the optimal temperature for that organism.
Identifier: GO:0070417
Synonyms: cellular response to cold stress
Parent terms: is a response to cold; is a cellular response to stress
Aspect: biological process
Evidence codes: IEA electronic annotation; ISS sequence or structural similarity

Genes annotated directly (1):
- DNAJC3 (DnaJ heat shock protein family (Hsp40) member C3): involved in, IEA; ISS

Genes annotated directly: involved in, IEA (7):
SAXO1, EIF2AK3, CIDEA, EIF2AK4, UCP1, RNF34, SCN11A
